GO term: IgG binding
Species: Rattus norvegicus
Database: Gene Ontology annotations
Description: Binding to an immunoglobulin of an IgG isotype.
Identifier: GO:0019864
Parent terms: is a immunoglobulin binding
Aspect: molecular function
Evidence codes: IBA biological aspect of ancestor; IDA direct assay; IEA electronic annotation; ISO sequence orthology

Genes annotated directly (6):
- C1qb (complement C1q B chain): contributes to, ISO | enables, ISO
- Fcgr2b (Fc gamma receptor 2B): enables, IDA PMID:7590913; IBA; ISO
- Fcgr1a (Fc gamma receptor 1A): enables, IBA; ISO
- Fcgrt (Fc gamma receptor and transporter): enables, IEA; ISO
- C1qc (complement C1q C chain): contributes to, ISO | enables, ISO
- C1qa (complement C1q A chain): contributes to, ISO | enables, ISO

Genes annotated directly: enables, ISO (5):
Fcer1g, Fcgr2a, LOC134481532, Pip, Umod
